Set: NDUFA10
Species: Homo sapiens
Database: Enrichr library BioPlex 2017
Set type: proteins that physically interact with the named protein or belong to its complex
Resource: http://bioplex.hms.harvard.edu/

Genes (15):
ACAD10, B3GNT2, CLPP, CLUH, DCX, DECR1, DHRS4, KDM1B, MTIF2, NDUFAF5, NDUFAF7, NDUFB11, RSPRY1, SIRT3, SPATA20
